sodium:chloride symporter activity
Macaca mulatta, Gene Ontology annotations

Enables the transfer of a solute or solutes from one side of a membrane to the other according to the reaction: Na+(out) + Cl-(out) = Na+(in) + Cl-(in).

Identifier: GO:0015378
Parent terms: is a monoatomic anion:sodium symporter activity; is a chloride:monoatomic cation symporter activity
Child terms with annotated genes: dopamine:sodium symporter activity (2); gamma-aminobutyric acid:sodium:chloride symporter activity (6); norepinephrine:sodium symporter activity (1); serotonin:sodium:chloride symporter activity (3); sodium:potassium:chloride symporter activity (3); neutral L-amino acid:sodium:chloride symporter activity (1)
Aspect: molecular function
Evidence codes: IEA electronic annotation

Genes annotated directly: enables, IEA (5):
SLC12A1, SLC12A2, SLC12A3, SLC6A1, SLC6A2

Further genes annotated to more specific terms (10):
- SLC18A1 (solute carrier family 18 member A1)
- SLC18A2 (solute carrier family 18 member A2)
- SLC6A11 (solute carrier family 6 member 11)
- SLC6A12 (solute carrier family 6 member 12)
- SLC6A13 (solute carrier family 6 member 13)
- SLC6A18 (solute carrier family 6 member 18)
- SLC6A3 (solute carrier family 6 member 3)
- SLC6A4 (solute carrier family 6 member 4)
- SLC6A6 (solute carrier family 6 member 6)
- SLC6A8 (solute carrier family 6 member 8)
